aorta thoracica
Homo sapiens, Harmonizome dataset TISSUES Text-mining Tissue Protein Expression Evidence Scores

Thoracic part of aorta: the proximal portion of the descending aorta, which proceeds from the arch of the aorta and gives rise to the bronchial, esophageal, pericardiac, and mediastinal branches, and the superior phrenic, posterior intercostal III to XI, and subcostal arteries; it is continuous through the diaphragm with the abdominal aorta. (BRENDA Tissue and Enzyme Source Ontology, BTO_0000157)

Set type: tissue
Association: protein-tissue associations from automated text-mining of biomedical literature
Measurement: association by text-mining

Genes (450):
NOS3, APOE, EDN1, GUCY2C, NPR1, FBN1, UTS2, SOD2, ACE, ALB, NPPA, KNG1, VCAM1, EDNRA, ADRA1A, ADRA1B, INS, AAAS, ADRA1D, NOS2, CYBA, CAT, MMP2, DECR1, MYH11,
CRP, PTGIR, REN, LDLR, AGTR1, ADM, PGF, CCL2, VWF, SMUG1, AKT1, CTH, ELN, ICAM1, EDN3, DNAH8, OLR1, COG2, UTS2R, NCBP3, MGAM, MMP9, F3, SERPINC1, TARS1,
AOC2, NDUFB9, HSPA12A, GRHL1, MYLK, TAC1, CALCA, PDGFA, GPX5, TAGLN, GPX4, LSM1, MPST, PPP1R14A, GPX1, GJA1, IL1B, CALM3, CALM2, CALM1, EFEMP2, FN1, SMARCD1, GJA4, PDGFB,
NOS1, ACE2, F8, PLA2G1B, APOB, ADCY2, HDX, NPR3, KCNQ4, IL18BP, TBXA2R, GCAT, PGM5, ACOT7, TGFB1, HSPA12B, LPA, SPP1, CA2, FGF2, TBXAS1, MMP14, BDKRB1, P2RY2, ARHGEF12,
ECE1, ACTA2, GJC1, TRPC6, SELP, P2RY6, TDRD6, GAN, TNF, COMT, LOX, ADGRL4, AOC3, PCNA, KCNQ5, HMGCR, TIMP2, DDAH2, OIT3, MAPK14, DCP1A, PTGFR, KL, MMP1, CSN1S1,
JMJD6, ITPR1, ZNF699, HEY1, UBE2V2, FBLN5, FGD1, PIDD1, S100A1, TIMP1, AVP, NAALAD2, GJA5, LPL, ACER3, MTO1, BAK1, MME, PGRMC1, NPR2, PTGS2, ITPR3, HMOX1, TGFBR1, UCN,
GLTP, SRF, ATIC, AMY2A, ADRB3, PEG10, KCNMA1, LRSAM1, HTR1A, P2RY12, NANP, DAND5, IL6, SAA1, ADD1, LGALS3, JUN, PPP1R12A, HLA-DOB, NOTCH1, TRPC1, MFAP5, AFAP1, THBD, AFAP1L1,
TRPC4, HDAC5, CAV1, NPPC, NFKBIA, MAP3K10, CD68, PRAC1, F2, RLN1, MYLK3, PIK3R3, MRGPRD, AGTRAP, GLI1, AFAP1L2, AFG2A, PSMC6, SMAD3, CTTN, PPARG, ARPP21, TRPC5, MTUS1, HEY2,
CSN3, MPO, MYOCD, MYLIP, ESR1, MGP, PDE5A, NOX1, GNAQ, HRH1, KLK1, AR, IGLV5-52, CABP1, BTRC, PTPRM, ANO2, LPAR4, ACTG1, TGS1, TGFBR2, PTGS1, PKD1, GZMM, DENND2B,
PLAT, FGF1, CCN2, ANG, KCNQ1, COL3A1, SRC, SLC9B2, BDKRB2, MOSPD3, P2RY1, SMAD2, GLB1, KCNQ2, DLL1, RGS4, FBN2, RGS2, PGC, TRPC3, HOXA6, TNFRSF11B, DNTT, STIM2, HOXA4,
CRHR2, MAP3K9, SELENOT, P4HA1, SKI, P4HA2, CRHR1, XPNPEP3, FANCL, TH, DGKE, VCL, NOTCH3, S100A11, NDRG4, CDK2, SARDH, PURB, GRK4, XPNPEP2, ARHGAP35, C12orf57, GSS, CNN1, CPA2,
ORAI2, CTNNBIP1, RBPJ, NOTCH4, CDX1, FOS, UCN3, ZYX, SVIL, SUPT20H, EDN2, MTX1, ACTB, CRH, CDX4, HOXD9, STC2, CIB1, INSR, UTRN, RYR1, CA4, TACC3, ERP29, RHOB,
ORAI3, HOXA9, MYO1C, IGF1, DGKZ, USF2, TPM4, ANGPTL6, MAPK8, CAV2, HSPH1, RALB, SLC36A1, MYH10, MYEF2, CNGA2, JAG1, DGKA, AASDHPPT, MS4A1, CALD1, FKBP1A, RALGDS, IFITM3, CDK4,
BCAT1, ATP5PF, TPM1, MMEL1, FHL1, CREG1, GSTA3, STIM1, GSTA4, ATP2C1, GSTA2, GSTA1, PNPLA2, GNB1, MTOR, NOX4, PLOD2, DRD3, PLD2, FADS1, GIT1, MAPK1, AKR1B1, SLC25A16, GRAP2,
RPS6KB1, IGBP1, C19orf48P, ATF1, RNASEH2A, GMNN, S100A6, KAT5, SORL1, TRAF2, ELL, GRP, PFKM, MAPK3, CDC42, TRPM4, CCND1, CASP3, CACNA1H, ADRA2B, MMP10, CPM, CREB1, S100A4, GRB2,
GSTP1, NTS, PLA2G4A, PXN, DRD2, PDS5B, ARAF, CAMKK2, ACD, SCNN1B, HOXA5, IGKV1-17, ITGA2, KCNJ11, DBH, MEIS1, IFITM2, CLCN3, ASNS, ABCC3, SCNN1G, ASIC1, ARF1, RPS6, MVP,
KCNJ12, SGPL1, UCN2, PTGDR, GATA6, P4HTM, BCKDHB, NEXN, AFDN, CACNA1G, HBEGF, CSNK2A1, PLOD1, S100A10, NPEPPS, KCNJ8, HOXA10, APOD, MBTPS1, RNASEL, NAGA, PRKG1, PBX1, PRKD1, ARHGAP1,
RYR3, CLCA4, ARRB2, VASP, PTH1R, ANXA6, NKX2-5, RFC2, ANXA7, SERPIND1, PRKAR1A, KEL, PI3, DAD1, TACR1, AKT3, PHB1, NHERF1, XPNPEP1, TACR3, PTK2B, SCN5A, TPM2, CLCA2, LAMP2
